GO term: euchromatin
Species: Xenopus laevis
Database: Gene Ontology annotations
Description: A dispersed and relatively uncompacted form of chromatin that is in a transcription-competent conformation.
Identifier: GO:0000791
Synonyms: transcriptionally active chromatin
Parent terms: is a chromatin
Aspect: cellular component
Evidence codes: ISS sequence or structural similarity

Genes annotated directly: located in, ISS (6):
ctr9.S, pelp1.L, rbmx.S, skic3.L, uhrf1.S, skic8.L
